Organism: Mus musculus
Source: Gene Ontology annotations
Aspect: molecular function
Evidence codes: IEA electronic annotation

Genes annotated directly (3):
- Cyp2c23 (cytochrome P450, family 2, subfamily c, polypeptide 23): enables, IEA
- Cyp1a1 (cytochrome P450, family 1, subfamily a, polypeptide 1): enables, IEA
- Cyp1b1 (cytochrome P450, family 1, subfamily b, polypeptide 1): enables, IEA

GO term: arachidonate 8,9-epoxygenase activity
Catalysis of an NADPH- and oxygen-dependent reaction that converts arachidonic acid to cis-8,9-epoxyeicosatrienoic acid.
Identifier: GO:0106302
Synonyms: arachidonic acid 8,9-epoxygenase activity
Parent terms: is a arachidonate epoxygenase activity
